# SCF-dependent proteasomal ubiquitin-dependent protein catabolic process

Organism: Rattus norvegicus
Source: Gene Ontology annotations
Aspect: biological process
Evidence codes: IBA biological aspect of ancestor; IEA electronic annotation; ISO sequence orthology; ISS sequence or structural similarity

The chemical reactions and pathways resulting in the breakdown of a protein or peptide by hydrolysis of its peptide bonds, initiated by the covalent attachment of ubiquitin, with ubiquitin-protein ligation catalyzed by an SCF (Skp1/Cul1/F-box protein) complex, and mediated by the proteasome.

Genes annotated directly (20):
- Fbxl15 (F-box and leucine-rich repeat protein 15): involved in, ISS; IBA; IEA; ISO
- Fbxo4 (F-box protein 4): involved in, IEA; IBA; ISO
- Fbxl17 (F-box and leucine-rich repeat protein 17): involved in, ISO
- Btrc (beta-transducin repeat containing E3 ubiquitin protein ligase): acts upstream of or within, ISO | involved in, IEA; ISO
- Wwtr1 (WW domain containing transcription regulator 1): acts upstream of or within, ISO
- Fbxo17 (F-box protein 17): involved in, IBA; IEA
- Fbxo38 (F-box protein 38): involved in, IEA; IBA; ISO
- Ccnf (cyclin F): involved in, ISS; ISO
- Fbxo31 (F-box protein 31): involved in, ISS; IBA; ISO
- Fbxo9 (f-box protein 9): involved in, ISS; IBA; ISO
- Fbxl5 (F-box and leucine-rich repeat protein 5): involved in, ISO
- Fbxo3 (F-box protein 3): involved in, ISS; IEA; ISO
- Fbxo46 (F-box protein 46): involved in, ISS; ISO
- Fbxo22 (F-box protein 22): involved in, IBA; ISO
- Fbxo44 (F-box protein 44): involved in, IBA; IEA
- Skp1 (S-phase kinase-associated protein 1): involved in, ISS; IBA; ISO
- Fbxw5 (F-box and WD repeat domain containing 5): involved in, ISS; IEA; ISO
- Fbxo6 (F-box protein 6): involved in, ISS; IBA; IEA; ISO
- Fbxl3 (F-box and leucine-rich repeat protein 3): involved in, ISO
- Fbxw7 (F-box and WD repeat domain containing 7): involved in, IBA; IEA; ISO; ISS PMID:21953459

Genes annotated directly: involved in, IEA; ISO (6):
Kif14, Fbxo42, Fbxo2, Fbxo7, Fbxo24, Rbx1

Genes annotated directly: involved in, IBA (12):
- Dmac2 (distal membrane arm assembly component 2)
- Fbxl20 (F-box and leucine-rich repeat protein 20)
- Fbxl21 (F-box and leucine-rich repeat protein 21)
- Fbxo39 (F-box protein 39)
- Cul5 (cullin 5)
- Nccrp1 (NCCRP1, F-box associated domain containing)
- Fbxl16 (F-box and leucine-rich repeat protein 16)
- Amn1 (antagonist of mitotic exit network 1 homolog)
- Fbxl22 (F-box and leucine-rich repeat protein 22)
- Fbxl4 (F-box and leucine-rich repeat protein 4)
- Fbxw4 (F-box and WD repeat domain containing 4)
- Lrrc29 (F-box and leucine rich repeat protein 9)

Genes annotated directly: involved in, IBA; IEA; ISO (4):
Fbxl2 Fbxw11 Cul1 Fbxl7

Genes annotated directly: involved in, IEA (5):
Fbxl18 Fbxo27 AABR07002848.1 Fbxl18l1 Fbxo48

Identifier: GO:0031146
Synonyms: SCF-dependent proteasomal ubiquitin-dependent protein breakdown; SCF-dependent proteasomal ubiquitin-dependent protein catabolism; SCF-dependent proteasomal ubiquitin-dependent protein degradation
Parent terms: is a proteasome-mediated ubiquitin-dependent protein catabolic process
